abnormal olfactory sensory neuron physiology
Mus musculus, Mouse Genome Informatics, Mammalian Phenotype annotations of single-gene genotypes

any functional anomaly of cells that innervate the olfactory epithelium and are responsible for receiving and transmitting odorant signals

Identifier: MP:0011677
Synonyms: abnormal olfactory neuron physiology
Parent terms: is a abnormal sensory neuron physiology; is a abnormal olfactory epithelium physiology

Genes whose perturbation gives this phenotype (2):
- Chd7 (chromodomain helicase DNA binding protein 7): Chd7<Gt(S20-7E1)Sor>/Chd7<+> PMID:19279158
- Or2b4 (olfactory receptor family 2 subfamily B member 4): Or2b4<tm2Mom>/Or2b4<tm2Mom> PMID:23688909; Or2b4<tm2Mom>/Or2b4<+> PMID:23688909
